PMC5882217 F3
Homo sapiens, Enrichr library PFOCR Pathways 2023

Study: PMC5882217
Set type: genes read from a pathway figure of a published paper
Resource: https://pfocr.wikipathways.org/

Genes (13):
JAG1, TAFAZZIN, VGLL4, AMOT, LATS1, NLK, NF2, PTPN14, LATS2, AREG, APC, MST1, OGT
